# CCND2

Organism: Homo sapiens
Source: miEAA, TransmiR Transcription factors precursor

microRNAs (26):
- hsa-mir-4651
- hsa-mir-1248
- hsa-mir-638
- hsa-mir-3143
- hsa-mir-609
- hsa-mir-5582
- hsa-mir-6807
- hsa-mir-6785
- hsa-mir-6859-1
- hsa-mir-8086
- hsa-mir-4485
- hsa-mir-6859-3
- hsa-mir-1302-10
- hsa-mir-6766
- hsa-mir-554
- hsa-mir-6514
- hsa-mir-6884
- hsa-mir-1302-11
- hsa-mir-6878
- hsa-mir-10396a
- hsa-mir-4748
- hsa-mir-6793
- hsa-mir-1291
- hsa-mir-3651
- hsa-mir-3648-2
- hsa-mir-1302-2
